Transcription factor: THRB (thyroid hormone receptor beta)
Species: Homo sapiens
Database: TFLink, small-scale evidence

Targets (4):
- MLXIPL (MLX interacting protein like): inferred by curator [TFactS_via_DoRothea]; PMID 22761861, 19324998
- CGA (glycoprotein hormones, alpha polypeptide): electrophoretic mobility shift assay, inferred by curator [HTRI, TRRUST]; PMID 2480596, 29087512, 22900683, 9709914
- E2F1 (E2F transcription factor 1): inferred by curator [TFactS_via_DoRothea]; PMID 22761861, 12511608
- POR (cytochrome p450 oxidoreductase): chromatin immunoprecipitation assay, electrophoretic mobility shift assay, inferred by curator [GTRD, HTRI, TRRUST]; PMID 21393444, 22900683, 29087512, 27924024
